Organism: Rattus norvegicus
Source: Alliance of Genome Resources disease annotations
Evidence codes: IEA electronic annotation

Associated genes (1):
- Gch1 (GTP cyclohydrolase 1): implicated via orthology, IEA based on GCH1 (Hsa)

Disease: DOPA-responsive dystonia
A dystonia characterized by generalized dystonia, diurnal fluctuation of symptoms, and a dramatic therapeutic response to L-dopa that has material basis in heterozygous mutation in the GCH1 gene on chromosome 14q13.
Identifier: DOID:0090043
Synonyms: autosomal dominant Segawa syndrome; DOPA-responsive dystonia, autosomal dominant; DOPA-responsive dystonia with or without hyperphenylalaninemia; DRD; dystonia 5; dystonia 5, Dopa-responsive type
Parent terms: is a autosomal dominant disease; is a autosomal recessive disease; is a dystonia
